Organism: Homo sapiens
Source: ChEA3 tissue library, fibroblast
Content: genes co-expressed with the factor in samples of this tissue

Co-expressed genes (300):
JUNB ZFP36 FOSB JUND ATF3 CSRNP1 FOS NR4A2 CD74 NR4A3 EGR3 HLA-DRA CH507-42P11.8 C11orf96 RASD1 GEM HSPA1A UBD DUSP1 NFKBIA SOCS3 HLA-DRB1 PER1 GUCY1A1 EGR1
HLA-DRB3 PNRC1 REPS2 TRIB1 JUN XIRP1 SERPING1 IER2 SELP SPARCL1 TGFB3 CEBPB IGLL5 IGLV3-21 HSPA6 FMO1 PCSK5 BHLHE40 HOXC12 HES1 DNAJA4 CH17-60O17.5 PMEL CEBPD ARC
TSPAN7 ZFHX3 PPP1R15A NFATC2 OR2I1 STUM LCP2 TAMALIN MOB3B OS9 IGLV2-5 IRF8 CXCL2 SLAMF8 IGHV4-39 BMP8B IGKV1-33 LEF1 TYR DAZ1 TEX101 HES5 C2CD4B EQTN SELE
IGHV1-69-2 PFKFB3 CCL21 TDO2 MLANA MITF TNFAIP3 DNAJB1 COL24A1 NOD2 KLF9 IGHG4 IGKV1-39 IGHV5-51 TYMP IGLV1-47 SOX18 GGT5 MMP13 EFNA1 IGLV6-57 OLFML2B DLL1 ENPEP SH3TC1
MIA USP17L20 MMRN1 NFIL3 SGK1 FMOD FDCSP RP11-275A14.1 ZIC5 HLA-F MAP3K8 TNFSF10 IGKV1-5 COL6A5 KDM6B CXCL13 SPON1 MMP11 COL10A1 PTPRE GIMAP7 BARX1 APOD CX3CL1 HAS1
KIAA1217 CXCL9 USP17L17 USP17L21 C4A USP17L16P IGHJ4 TNN CITED1 GBP5 CCR1 KIF18BP1 GBP2 PLA2G2A TSPAN11 IGLC3 OFD1P11Y CRTAC1 MYF5 RNF144A KLF2 HLA-E IGHG1 HSPA7 GADD45B
C2 PKNOX2 IGHA1 IER3 NFKBIZ PLVAP IGHV4-59 TNFSF11 IGKV3-15 CHST15 GARIN3P1 PIM1 LINGO2 BMP8A BHLHE41 IGHV3-73 HLA-DRB4 AEBP1 ADAMTS4 CXXC4 HTRA3 IGHV4-34 CIMAP1B EPSTI1 CH17-212P11.4
GSG1L LST1 CRISPLD2 RP11-498E11.2 NKD2 CPXM1 C9orf72 RP11-958N24.2 EPYC PIM3 CXCL14 IGKV3-11 TSPAN31 ELOCP17 DTX1 PI15 CTDSP2 RIPK4 RHOB CYP27A1 IGKC TNFRSF6B C4B IGKV4-1 IGKV2-28
XXBAC-BPG181B23.6 IFT74 CDRT15P5 MNDA DEFB127 PDZRN4 USP17L19 RP11-55C6.1 PLEKHG1 IGKV1D-39 ST6GALNAC2 IGHV1-18 IGHV1-58 POU3F3 IGHG2 RP11-294C11.2 CCL14 AGAP2 IGHV3-23 GARIN4 VGLL4 CDH19 IGHG3 IGLV1-40 YBX3
ASPN IGKJ4 TNFRSF14 IGKV3-20 AC233755.2 CHRDL2 IGLC2 NCF4 MFSD12 IGKV3D-15 IGLV3-9 KRTAP21-4P IGLJ2 HEY2 COX4I2 IGHV1-2 IGHV3-49 PLXDC1 IGHV3-7 STAT3 FCGR3A IGHV2-5 IGKV1-12 CCN4 IGHGP
CCL3 IGHV3-11 IGKV1-9 IGKV2D-28 IGLV2-14 IGHV3-53 IGHV1-24 RNF19B IGKV1-27 IGKJ1 IGHV1OR15-2 IGHV1-69 IGKJ2 IGLV2-11 TCIM LGALS9 ACKR1 IGLV3-1 NFATC1 SP6 IGHV3-48 NTAN1P3 ITPRIP DUSP5 MMP7
SIK1 SH2D2A CYP27B1 ARID5A IRF1 SNAI1 WHRN FGD5 AC141272.1 PLXNC1 GUCY1B1 CCR7 RP11-432M8.2 C1QA EGFL6 KIF26B IGHV3-20 MAFB OFD1P5Y USP17L14P TFF3 C1QTNF6 ROPN1B RP11-466P24.5 A2M

Transcription factor: NR4A1 (nuclear receptor subfamily 4 group A member 1)
